# soft tissue sarcoma cell

Organism: Homo sapiens
Source: Harmonizome dataset TISSUES Text-mining Tissue Protein Expression Evidence Scores
Set type: tissue
Association: protein-tissue associations from automated text-mining of biomedical literature
Measurement: association by text-mining

A malignant tumor that begins in the muscle, fat, fibrous tissue, blood vessels, or other soft supporting tissues of the body. Soft tissue sarcomas do not originate in bone or cartilage. (BRENDA Tissue and Enzyme Source Ontology, BTO_0004779)

Genes (44):
- DAP3 (death associated protein 3)
- PRRC2A (proline rich coiled-coil 2A)
- MTAP (methylthioadenosine phosphorylase)
- ABCC1 (ATP binding cassette subfamily C member 1 (ABCC1 blood group))
- TFAP2A (transcription factor AP-2 alpha)
- IGF1R (insulin like growth factor 1 receptor)
- GADD45A (growth arrest and DNA damage inducible alpha)
- MIR185 (microRNA 185)
- CASP8 (caspase 8)
- STK11 (serine/threonine kinase 11)
- ZNF395 (zinc finger protein 395)
- APAF1 (apoptotic peptidase activating factor 1)
- MDM2 (MDM2 proto-oncogene)
- RAD17 (RAD17 checkpoint clamp loader component)
- TP53 (tumor protein p53)
- PRKCA (protein kinase C alpha)
- MID2 (midline 2)
- MYDGF (myeloid derived growth factor)
- DHFR (dihydrofolate reductase)
- MCRIP2 (MAPK regulated corepressor interacting protein 2)
- EGFR (epidermal growth factor receptor)
- TNFSF10 (TNF superfamily member 10)
- TP73 (tumor protein p73)
- TERT (telomerase reverse transcriptase)
- TP53INP1 (tumor protein p53 inducible nuclear protein 1)
- FPGS (folylpolyglutamate synthase)
- PVR (PVR cell adhesion molecule)
- VDR (vitamin D receptor)
- CARD17P (caspase recruitment domain family member 17, pseudogene)
- MIR210 (microRNA 210)
- GADD45B (growth arrest and DNA damage inducible beta)
- ABCB1 (ATP binding cassette subfamily B member 1)
- TNFRSF10B (TNF receptor superfamily member 10b)
- BIRC5 (baculoviral IAP repeat containing 5)
- RNASEH2A (ribonuclease H2 subunit A)
- STAT1 (signal transducer and activator of transcription 1)
- IGF2 (insulin like growth factor 2)
- SRSF1 (serine and arginine rich splicing factor 1)
- ATF3 (activating transcription factor 3)
- TYMS (thymidylate synthetase)
- RUNX1 (RUNX family transcription factor 1)
- CDKN1A (cyclin dependent kinase inhibitor 1A)
- ABCG2 (ATP binding cassette subfamily G member 2 (JR blood group))
- BAX (BCL2 associated X, apoptosis regulator)
